microRNA set: DHX32
Species: Homo sapiens
Database: miEAA, miRTarBase mature

microRNAs (1):
- hsa-miR-335-5p
